MAST3 (Homo sapiens): relations recorded in curated interaction databases

MAST3 interacts with ACE2 (IntAct) [PMID 34835087]; AGAP1 (IntAct/BioGRID) [PMID 27173435]; ANKRD34A (IntAct/BioGRID) [PMID 27173435]; APOL2 (IntAct/BioGRID) [PMID 26496610]; ATP5F1B (IntAct/BioGRID) [PMID 25852190]; BTRC (BioGRID) [PMID 25900982]; C1QBP (IntAct/BioGRID) [PMID 25852190]; CALU (IntAct/BioGRID) [PMID 25852190]; CAMSAP2 (IntAct/BioGRID) [PMID 27173435]; CBY1 (IntAct/BioGRID) [PMID 27173435]; CCNT2 (BioGRID) [PMID 36736316]; CDC25B (IntAct/BioGRID) [PMID 27173435]; CDC25C (IntAct/BioGRID) [PMID 27173435]; CDK16 (IntAct/BioGRID) [PMID 27173435]; CGN (IntAct/BioGRID) [PMID 27173435]; CKAP4 (IntAct/BioGRID) [PMID 25852190]; CNTNAP4 (IntAct/BioGRID) [PMID 12421765]; CSNK2A1 (IntAct/BioGRID) [PMID 25852190]; CSNK2B (IntAct/BioGRID) [PMID 25852190]; CUL3 (BioGRID) [PMID 35563538]; DCLK1 (IntAct/BioGRID) [PMID 27173435]; DDX21 (IntAct/BioGRID) [PMID 25852190]; DDX5 (IntAct/BioGRID) [PMID 25852190]; DENND1A (IntAct/BioGRID) [PMID 27173435]; DENND4A (IntAct/BioGRID) [PMID 27173435].
MAST3 interacts with DENND4C (IntAct/BioGRID) [PMID 27173435]; DEPDC1B (IntAct/BioGRID) [PMID 27173435]; DRG1 (IntAct/BioGRID) [PMID 25852190]; EIF2A (IntAct/BioGRID) [PMID 25852190]; EIF2S1 (IntAct/BioGRID) [PMID 25852190]; EIF2S2 (BioGRID) [PMID 25852190]; EIF4E2 (IntAct/BioGRID) [PMID 27173435]; FAM110A (IntAct/BioGRID) [PMID 27173435]; FAM110B (IntAct/BioGRID) [PMID 27173435]; FAM53C (IntAct/BioGRID) [PMID 27173435]; FBXW11 (BioGRID) [PMID 25332235]; GAB2 (IntAct/BioGRID) [PMID 27173435]; GIGYF1 (IntAct/BioGRID) [PMID 27173435]; GIGYF2 (IntAct/BioGRID) [PMID 27173435]; HDAC4 (IntAct/BioGRID) [PMID 27173435]; HDAC7 (IntAct/BioGRID) [PMID 27173435]; HNRNPA0 (IntAct/BioGRID) [PMID 25852190]; HNRNPM (IntAct/BioGRID) [PMID 25852190]; HSPA5 (BioGRID) [PMID 36736316]; INPP5E (IntAct/BioGRID) [PMID 27173435]; KCTD3 (IntAct/BioGRID) [PMID 27173435]; KIF13B (IntAct/BioGRID) [PMID 27173435]; KIF1B (IntAct/BioGRID) [PMID 27173435]; KIF1C (IntAct/BioGRID) [PMID 27173435]; KSR1 (IntAct/BioGRID) [PMID 27173435].
MAST3 interacts with LARP1 (IntAct/BioGRID) [PMID 27173435]; LIMA1 (IntAct/BioGRID) [PMID 27173435]; LMNA (IntAct/BioGRID) [PMID 25852190]; LPIN3 (IntAct/BioGRID) [PMID 27173435]; LRFN1 (IntAct/BioGRID) [PMID 27173435]; LRRC59 (IntAct/BioGRID) [PMID 25852190]; MAGI1 (IntAct/BioGRID) [PMID 27173435]; MAP3K21 (IntAct/BioGRID) [PMID 27173435]; MAPKAP1 (IntAct/BioGRID) [PMID 27173435]; MELK (IntAct/BioGRID) [PMID 27173435]; MRPS31 (IntAct/BioGRID) [PMID 25852190]; NADK (IntAct/BioGRID) [PMID 27173435]; NAV1 (IntAct/BioGRID) [PMID 27173435]; NF1 (IntAct/BioGRID) [PMID 27173435]; OSBPL6 (IntAct/BioGRID) [PMID 27173435]; PARP1 (IntAct/BioGRID) [PMID 25852190]; PCBP1 (IntAct/BioGRID) [PMID 25852190]; PHLDB2 (IntAct/BioGRID) [PMID 27173435]; PKP2 (IntAct/BioGRID) [PMID 25852190]; PKP3 (IntAct/BioGRID) [PMID 25852190]; PLEKHA5 (IntAct/BioGRID) [PMID 27173435]; PLEKHA7 (IntAct/BioGRID) [PMID 27173435]; PNMA2 (BioGRID) [PMID 33961781]; POLR2F (IntAct/BioGRID) [PMID 26496610]; PPM1H (IntAct/BioGRID) [PMID 27173435].
MAST3 interacts with PPP1CC (BioGRID) [PMID 30344098]; PPP6C (IntAct/BioGRID) [PMID 25852190]; PRKAA1 (IntAct/BioGRID) [PMID 25852190]; PRKAA2 (IntAct/BioGRID) [PMID 20562859]; PRKAB1 (IntAct/BioGRID) [PMID 25852190]; PRKAB2 (IntAct/BioGRID) [PMID 20562859]; PRKACA (BioGRID) [PMID 33957083]; PRKAG1 (IntAct/BioGRID) [PMID 25852190]; PRPSAP2 (IntAct/BioGRID) [PMID 25852190]; PSG3 (BioGRID) [PMID 33961781]; PTEN (IntAct/HPRD) [PMID 15951562]; PTPN13 (IntAct/BioGRID) [PMID 27173435]; PTPN14 (IntAct/BioGRID) [PMID 27173435]; PYM1 (IntAct/BioGRID) [PMID 25852190]; RAB11FIP2 (IntAct/BioGRID) [PMID 27173435]; RALGPS2 (IntAct/BioGRID) [PMID 27173435]; RASAL2 (IntAct/BioGRID) [PMID 27173435]; RB1CC1 (BioGRID) [PMID 36736316]; RPL37 (IntAct/BioGRID) [PMID 25852190]; RPS21 (IntAct/BioGRID) [PMID 25852190]; RPTOR (IntAct/BioGRID) [PMID 27173435]; RTKN (IntAct/BioGRID) [PMID 27173435]; RTRAF (IntAct/BioGRID) [PMID 25852190]; SAV1 (BioGRID) [PMID 36736316]; SH3PXD2A (IntAct/BioGRID) [PMID 27173435].
MAST3 interacts with SH3RF3 (IntAct/BioGRID) [PMID 27173435]; SIPA1L1 (IntAct/BioGRID) [PMID 27173435]; SIRT7 (BioGRID) [PMID 26867678]; SRGAP2 (IntAct/BioGRID) [PMID 27173435]; SRSF12 (IntAct/BioGRID) [PMID 27173435]; STARD13 (IntAct/BioGRID) [PMID 27173435]; SYDE1 (IntAct/BioGRID) [PMID 27173435]; TANC2 (IntAct/BioGRID) [PMID 27173435]; TESK2 (IntAct/BioGRID) [PMID 27173435]; TIAM1 (IntAct/BioGRID) [PMID 27173435]; TRIM25 (BioGRID) [PMID 29117863]; TRIM28 (IntAct/BioGRID) [PMID 25852190]; TULP3 (BioGRID) [PMID 33187986]; USP21 (IntAct/BioGRID) [PMID 27173435]; XRCC5 (IntAct/BioGRID) [PMID 25852190]; XRCC6 (IntAct/BioGRID) [PMID 25852190]; YBX3 (IntAct/BioGRID) [PMID 25852190]; YWHAB (BioGRID) [PMID 35271311]; YWHAE (BioGRID) [PMID 17979178, 35271311]; YWHAG (IntAct/BioGRID) [PMID 28514442, 33961781, 35271311]; YWHAH (IntAct/BioGRID) [PMID 17979178, 28514442, 33961781, 35271311]; YWHAZ (BioGRID) [PMID 35271311]; ZBTB21 (IntAct/BioGRID) [PMID 27173435]; ZC3HAV1 (IntAct/BioGRID) [PMID 25852190]; ZNF638 (IntAct/BioGRID) [PMID 27173435].